RFX6 (regulatory factor X6)
Homo sapiens, RegNetwork

Targets (7):
- CCNK (cyclin K)
- DTX2 (deltex E3 ubiquitin ligase 2)
- FHL3 (four and a half LIM domains 3)
- LMO3 (LIM domain only 3)
- RFX2 (regulatory factor X2)
- RFX3 (regulatory factor X3)
- SS18L1 (SS18L1 subunit of BAF chromatin remodeling complex)
